Organism: Homo sapiens
Source: miEAA, NPInter mature

microRNAs (83):
hsa-miR-101-3p, hsa-miR-106a-3p, hsa-miR-106b-3p, hsa-miR-1224-3p, hsa-miR-1227-3p, hsa-miR-125a-3p, hsa-miR-1266-5p, hsa-miR-1298-5p, hsa-miR-1306-3p, hsa-miR-135b-5p, hsa-miR-138-2-3p, hsa-miR-139-3p, hsa-miR-144-3p, hsa-miR-17-3p, hsa-miR-1827, hsa-miR-1976, hsa-miR-205-3p, hsa-miR-20a-3p, hsa-miR-20b-3p, hsa-miR-214-5p, hsa-miR-28-3p, hsa-miR-296-3p, hsa-miR-29b-2-5p, hsa-miR-3120-3p, hsa-miR-3123,
hsa-miR-3135a, hsa-miR-3139, hsa-miR-3144-3p, hsa-miR-3155a, hsa-miR-32-3p, hsa-miR-320b, hsa-miR-320c, hsa-miR-320d, hsa-miR-326, hsa-miR-330-3p, hsa-miR-331-3p, hsa-miR-337-3p, hsa-miR-339-5p, hsa-miR-33a-3p, hsa-miR-33b-3p, hsa-miR-340-3p, hsa-miR-346, hsa-miR-367-3p, hsa-miR-370-3p, hsa-miR-373-3p, hsa-miR-378a-5p, hsa-miR-378b, hsa-miR-378c, hsa-miR-378d, hsa-miR-378e,
hsa-miR-378f, hsa-miR-378h, hsa-miR-378i, hsa-miR-422a, hsa-miR-423-5p, hsa-miR-4291, hsa-miR-4429, hsa-miR-484, hsa-miR-486-3p, hsa-miR-489-3p, hsa-miR-518a-3p, hsa-miR-519d-3p, hsa-miR-526b-3p, hsa-miR-527, hsa-miR-532-3p, hsa-miR-541-3p, hsa-miR-545-3p, hsa-miR-548l, hsa-miR-548p, hsa-miR-548u, hsa-miR-593-3p, hsa-miR-615-3p, hsa-miR-633, hsa-miR-659-3p, hsa-miR-665,
hsa-miR-670-5p, hsa-miR-6893-3p, hsa-miR-7-2-3p, hsa-miR-708-3p, hsa-miR-744-3p, hsa-miR-760, hsa-miR-874-3p, hsa-miR-93-3p

microRNA set: NUP62
